GO term: CENP-A containing nucleosome
Species: Macaca mulatta
Database: Gene Ontology annotations
Description: A form of nucleosome located only at the centromere, in which the histone H3 is replaced by the variant form CENP-A (sometimes known as CenH3).
Identifier: GO:0043505
Synonyms: CenH3 containing nucleosome; CENP-S-T-W-X; CNP-T-W-S-X complex
Parent terms: is a nucleosome; part of CENP-A containing chromatin
Aspect: cellular component
Evidence codes: IBA biological aspect of ancestor; IEA electronic annotation

Genes annotated directly (2):
- CENPA (centromere protein A): part of, IBA; IEA
- H2BC11 (H2B clustered histone 11): part of, IEA
